# protein-containing complex localization

Organism: Homo sapiens
Source: Gene Ontology annotations
Aspect: biological process
Evidence codes: IDA direct assay; IEA electronic annotation; IMP mutant phenotype

A localization process that acts on a protein complex; the complex is transported to, or maintained in, a specific location.

Genes annotated directly (8):
- AKAP9 (A-kinase anchoring protein 9): involved in, IDA PMID:19218243
- BIRC5 (baculoviral IAP repeat containing 5): involved in, IMP PMID:16239925
- DLG1 (discs large MAGUK scaffold protein 1): involved in, IMP (has input TCR signalosome; occurs in immunological synapse; occurs in T cell) PMID:20551903; IEA
- EZR (ezrin): involved in, IMP (has input TCR signalosome; occurs in immunological synapse; occurs in T cell) PMID:20551903
- MIOS (meiosis regulator for oocyte development): involved in, IMP PMID:23723238
- NACC2 (NACC family member 2): involved in, IDA PMID:22926524
- SEH1L (SEH1 like nucleoporin): involved in, IMP PMID:23723238
- SMAD7 (SMAD family member 7): involved in, IDA PMID:18593713

Further genes annotated to more specific terms (50):
- STX3 (syntaxin 3)
- NETO2 (neuropilin and tolloid like 2)
- NSG2 (neuronal vesicle trafficking associated 2)
- NPTX1 (neuronal pentraxin 1)
- LHFPL4 (LHFPL tetraspan subfamily member 4)
- C1QL2 (complement C1q like 2)
- CACNG7 (calcium voltage-gated channel auxiliary subunit gamma 7)
- SCRIB (scribble planar cell polarity protein)
- DLG4 (discs large MAGUK scaffold protein 4)
- CEP72 (centrosomal protein 72)
- GRIP1 (glutamate receptor interacting protein 1)
- ERBB4 (erb-b2 receptor tyrosine kinase 4)
- NETO1 (neuropilin and tolloid like 1)
- CACNG3 (calcium voltage-gated channel auxiliary subunit gamma 3)
- LRRC7 (leucine rich repeat containing 7)
- AKAP5 (A-kinase anchoring protein 5)
- FXR1 (FMR1 autosomal homolog 1)
- LMNA (lamin A/C)
- CALY (calcyon neuron specific vesicular protein)
- LGI1 (leucine rich glioma inactivated 1)
- C1QL3 (complement C1q like 3)
- GPHN (gephyrin)
- SACM1L (SAC1 like phosphatidylinositide phosphatase)
- MZT1 (mitotic spindle organizing protein 1)
- ERBB2 (erb-b2 receptor tyrosine kinase 2)
- IPO9 (importin 9)
- NDC1 (NDC1 transmembrane nucleoporin)
- NSG1 (neuronal vesicle trafficking associated 1)
- DZIP1 (DAZ interacting zinc finger protein 1)
- VWC2 (von Willebrand factor C domain containing 2)
- CACNG2 (calcium voltage-gated channel auxiliary subunit gamma 2)
- RAPSN (receptor associated protein of the synapse)
- LMNB1 (lamin B1)
- PCM1 (pericentriolar material 1)
- CNIH3 (cornichon family AMPA receptor auxiliary protein 3)
- GRIP2 (glutamate receptor interacting protein 2)
- GIT1 (GIT ArfGAP 1)
- RAB11A (RAB11A, member RAS oncogene family)
- KLHL21 (kelch like family member 21)
- HIP1 (huntingtin interacting protein 1)
- VPS35 (VPS35 retromer complex component)
- SPAG17 (sperm associated antigen 17)
- RAB8A (RAB8A, member RAS oncogene family)
- RCC2 (regulator of chromosome condensation 2)
- ZNF365 (zinc finger protein 365)
- DLG2 (discs large MAGUK scaffold protein 2)
- EXOC4 (exocyst complex component 4)
- AKIRIN2 (akirin 2)
- AP3D1 (adaptor related protein complex 3 subunit delta 1)
- LMNB2 (lamin B2)

Identifier: GO:0031503
Synonyms: establishment and maintenance of protein complex localization; protein complex localisation
Parent terms: is a macromolecule localization
Child terms with annotated genes: proteasome localization (2); gamma-tubulin complex localization (3); chromosome passenger complex localization to spindle midzone (1); nuclear pore localization (5); chromosome passenger complex localization to kinetochore (1); neurotransmitter receptor transport (17); neurotransmitter receptor localization to postsynaptic specialization membrane (20); protein-containing complex localization to centriolar satellite (2); intramanchette transport (1)
